Absent Lateral Semicircular Canal MP:0003161
Mus musculus, Enrichr library MGI Mammalian Phenotype Level 4 2024

Set type: genes associated with a phenotype
Resource: http://www.informatics.jax.org/

Genes (13):
Bmp4, Chd7, Eya1, Fign, Gbx2, Gli3, Hmx3, Tbx1, Ntn1, Otx1, Shh, Six1, Zeb1
